LINC01992
Homo sapiens, Enrichr library lncHUB lncRNA Co-Expression

Set type: genes whose expression correlates most with the named gene across public RNA-seq samples
Resource: https://amp.pharm.mssm.edu/lnchub/

Genes (100):
- ADGRB2 (adhesion G protein-coupled receptor B2)
- DTL (denticleless E3 ubiquitin protein ligase adapter)
- GATA4 (GATA binding protein 4)
- MAGEA11 (MAGE family member A11)
- IRX5 (iroquois homeobox 5)
- TMEM14A (transmembrane protein 14A)
- TBC1D9 (TBC1 domain family member 9)
- TUBA3E (tubulin alpha 3e)
- HIGD1A (HIG1 hypoxia inducible domain family member 1A)
- HROB (homologous recombination factor with OB-fold)
- TDG (thymine DNA glycosylase)
- DNAJA4 (DnaJ heat shock protein family (Hsp40) member A4)
- POLR2H (RNA polymerase II, I and III subunit H)
- MNMIP1 (manchette microtubule inner protein 1)
- KRT33A (keratin 33A)
- RAMAC (RNA guanine-7 methyltransferase activating subunit)
- MAGEA9B (MAGE family member A9B)
- OTX1 (orthodenticle homeobox 1)
- FAM222B (family with sequence similarity 222 member B)
- RAMACL (RNA guanine-7 methyltransferase activating subunit like)
- LMX1B (LIM homeobox transcription factor 1 beta)
- UNC119 (unc-119 lipid binding chaperone)
- NEURL1 (neuralized E3 ubiquitin protein ligase 1)
- PNO1 (partner of NOB1 homolog)
- AIFM3 (AIF family member 3)
- MAGEF1 (MAGE family member F1)
- ACTL6A (actin like 6A)
- XXYLT1 (xyloside xylosyltransferase 1)
- SCGB1D1 (secretoglobin family 1D member 1)
- SERP1 (stress associated endoplasmic reticulum protein 1)
- MBOAT7 (membrane bound acylglycerophosphatidylinositol O-acyltransferase MBOAT7)
- KCNJ3 (potassium inwardly rectifying channel subfamily J member 3)
- TLNRD1 (talin rod domain containing 1)
- MAGEA1 (MAGE family member A1)
- SLC7A2 (solute carrier family 7 member 2)
- TMED3 (transmembrane p24 trafficking protein 3)
- ZWINT (ZW10 interacting kinetochore protein)
- TUBG1 (tubulin gamma 1)
- TUBA3D (tubulin alpha 3d)
- LRP2 (LDL receptor related protein 2)
- SUZ12 (SUZ12 polycomb repressive complex 2 subunit)
- VMA12 (vacuolar ATPase assembly factor VMA12)
- MAGEA9 (MAGE family member A9)
- FUT8 (fucosyltransferase 8)
- ROBO2 (roundabout guidance receptor 2)
- ECT2 (epithelial cell transforming 2)
- SRSF9 (serine and arginine rich splicing factor 9)
- DDIAS (DNA damage induced apoptosis suppressor)
- ADPGK (ADP dependent glucokinase)
- CACNB2 (calcium voltage-gated channel auxiliary subunit beta 2)
- SIAH2 (siah E3 ubiquitin protein ligase 2)
- RCN2 (reticulocalbin 2)
- PEX5L (peroxisomal biogenesis factor 5 like)
- EXOC2 (exocyst complex component 2)
- TM4SF1 (transmembrane 4 L six family member 1)
- GATC (glutamyl-tRNA amidotransferase subunit C)
- AGTR1 (angiotensin II receptor type 1)
- RPAP1 (RNA polymerase II associated protein 1)
- SIN3A (SIN3 transcription regulator family member A)
- TADA2A (transcriptional adaptor 2A)
- SPATA3 (spermatogenesis associated 3)
- PSMB3 (proteasome 20S subunit beta 3)
- TCN1 (transcobalamin 1)
- HOMER2 (homer scaffold protein 2)
- PRSS23 (serine protease 23)
- OR4A47 (olfactory receptor family 4 subfamily A member 47)
- C1orf167 (chromosome 1 open reading frame 167)
- SKIC8 (SKI8 subunit of superkiller complex)
- HDGFL3 (HDGF like 3)
- CEP76 (centrosomal protein 76)
- NOS2 (nitric oxide synthase 2)
- EVA1B (eva-1 homolog B)
- MAST4 (microtubule associated serine/threonine kinase family member 4)
- PTPRQ (protein tyrosine phosphatase receptor type Q)
- CPB1 (carboxypeptidase B1)
- ELP2 (elongator acetyltransferase complex subunit 2)
- HUS1B (HUS1 checkpoint clamp component B)
- SLC19A2 (solute carrier family 19 member 2)
- SLC39A6 (solute carrier family 39 member 6)
- NLK (nemo like kinase)
- DNAJC19 (DnaJ heat shock protein family (Hsp40) member C19)
- MAGEA4 (MAGE family member A4)
- ENPP5 (ectonucleotide pyrophosphatase/phosphodiesterase family member 5)
- SMPD4 (sphingomyelin phosphodiesterase 4)
- SDF2 (stromal cell derived factor 2)
- MRPL47 (mitochondrial ribosomal protein L47)
- PTP4A2 (protein tyrosine phosphatase 4A2)
- LSM12 (LSM12 homolog)
- IFT20 (intraflagellar transport 20)
- LSG1 (large 60S subunit nuclear export GTPase 1)
- HK2 (hexokinase 2)
- SPAG5 (sperm associated antigen 5)
- ALG3 (ALG3 alpha-1,3- mannosyltransferase)
- CPD (carboxypeptidase D)
- TLCD1 (TLC domain containing 1)
- ZNF77 (zinc finger protein 77)
- SIPA1L3 (signal induced proliferation associated 1 like 3)
- ERAL1 (Era like 12S mitochondrial rRNA chaperone 1)
- SELENOT (selenoprotein T)
- SGO1 (shugoshin 1)
